Set: interleukin-12 receptor complex
Species: Homo sapiens
Database: Enrichr library Jensen COMPARTMENTS
Set type: proteins located in a subcellular compartment
Resource: http://compartments.jensenlab.org/

Genes (49):
- ARNT (aryl hydrocarbon receptor nuclear translocator)
- CCL17 (C-C motif chemokine ligand 17)
- CD2 (CD2 molecule)
- CD4 (CD4 molecule)
- CD40 (CD40 molecule)
- CD69 (CD69 molecule)
- CD80 (CD80 molecule)
- CD8A (CD8 subunit alpha)
- CSF3R (colony stimulating factor 3 receptor)
- DPP4 (dipeptidyl peptidase 4)
- FCGR3A (Fc gamma receptor IIIa)
- FCGR3B (Fc gamma receptor IIIb)
- GAK (cyclin G associated kinase)
- GPR132 (G protein-coupled receptor 132)
- HLA-DQB1 (major histocompatibility complex, class II, DQ beta 1)
- HLA-DQB2 (major histocompatibility complex, class II, DQ beta 2)
- IFNA1 (interferon alpha 1)
- IFNG (interferon gamma)
- IFNGR1 (interferon gamma receptor 1)
- IFNGR2 (interferon gamma receptor 2)
- IKBKG (inhibitor of nuclear factor kappa B kinase regulatory subunit gamma)
- IL10 (interleukin 10)
- IL12RB1 (interleukin 12 receptor subunit beta 1)
- IL12RB2 (interleukin 12 receptor subunit beta 2)
- IL15 (interleukin 15)
- IL18 (interleukin 18)
- IL2 (interleukin 2)
- IL23A (interleukin 23 subunit alpha)
- IL4 (interleukin 4)
- IL4R (interleukin 4 receptor)
- IL7 (interleukin 7)
- IL9 (interleukin 9)
- ITIH4 (inter-alpha-trypsin inhibitor heavy chain 4)
- NCAM1 (neural cell adhesion molecule 1)
- NECTIN2 (nectin cell adhesion molecule 2)
- NME2 (NME/NM23 nucleoside diphosphate kinase 2)
- PTPRJ (protein tyrosine phosphatase receptor type J)
- RNF139 (ring finger protein 139)
- SLAMF1 (signaling lymphocytic activation molecule family member 1)
- SLC11A1 (solute carrier family 11 member 1)
- SOCS3 (suppressor of cytokine signaling 3)
- SPHK2 (sphingosine kinase 2)
- STAT1 (signal transducer and activator of transcription 1)
- STAT4 (signal transducer and activator of transcription 4)
- TBX21 (T-box transcription factor 21)
- TCHH (trichohyalin)
- THY1 (Thy-1 cell surface antigen)
- USH2A (usherin)
- ZNF202 (zinc finger protein 202)
